# 18441282-Table2

Organism: Homo sapiens
Source: Harmonizome dataset GeneSigDB Published Gene Signatures
Set type: PubMedID
Association: gene-PubMedID associations by PubMedID of publication reporting gene signature
Measurement: association by data aggregation

Genes (30):
NFE2L2, ALDH7A1, ALDH9A1, AKR1A1, TKT, FTH1, CBR3, IDH2, PRPS1, NQO1, GLUD1, CYP1B1, NDUFS2, TXNDC5, ESD, GCLC, CYP2S1, GSR, TXNIP, GSTM2, ADH5, GCLM, SDHA, PFKL, ALDH3A1,
GSTO1, UGDH, GPD1, ERP44, PRDX3

Study: PMID:18441282
Link: http://genesigdb.org/genesigdb/signaturedetail.jsp?signatureId=18441282-Table2
